Organism: Homo sapiens
Source: TFLink, small- and large-scale evidence (part 1 of 3)

Targets (10040):
ZNF625, UBE2D2, DCLRE1C, LRP11, SNAPC2, ZNF511-PRAP1, GET1, USP14, IPO4, ZNF772, PSMC4, ZNF283, TNKS, PLPP5, HOXA4, BLOC1S3, SYNJ2, RPL30, ABCA5, STX10, EIF2S3, ZNF653, KLK8, SRP68, EEF1AKMT1,
SHBG, ZC3H12C, RMC1, EXOC5, BCL9, PITRM1, MOB4, TACSTD2, VPS13B, FRYL, BLOC1S6, GCH1, KBTBD4, FASTKD5, CCNK, PLCXD2, AKAP17A, TMEM203, FLOT2, MTCH1, AP4S1, PROS1, SH3BP2, LRRC8C, METTL2A,
RRAGB, HCFC2, GPX2, PLEKHA1, PDCD10, SRXN1, VAMP5, TEX10, CCDC134, SCAF4, SPHK1, CLU, SMCHD1, HPS6, TMX2, MRFAP1L1, CNPY3, CENPA, DGAT1, GSTCD, ATP7A, EIF4G1, SIK3, STK38L, SRGAP2,
PDLIM1, ERAP1, SNX25, PEMT, GCNT1, SEPTIN5, SPIB, BRD9, YJU2B, MCCC2, EGLN2, GGPS1, WSB2, TUBA1C, MARCHF10, TMUB2, TIMP3, RABEP1, DDX49, SLC16A6, FBXO3, WNT1, PKD2, RPL13, BRCA2,
RIPOR2, PVR, CLINT1, BTBD9, BIRC5, ZNF2, MYLIP, SIX5, CDK1, FBXL12, GPSM2, RNF215, FRS3, TMEM161A, OSBPL7, CCNI, SCARA5, GAD1, SS18L1, DHRS12, PFKFB1, ZNF101, PRCC, LMAN2, NEK9,
ULBP2, PRR4, MAB21L3, CCDC28A-AS1, SNX32, DLGAP4, CHMP2B, ECI2, CALM3, RNASE8, PMS1, PTGR2, MAPK1IP1L, GPT, ANTXR2, HPCAL1, COX16, ZNF654, STX4, MEX3A, THSD8, NCKAP5L, IFNGR1, HSD17B8, CD3D,
PPARGC1B, ACKR3, ZMYND8, SYNM, FAM47E, DYNLL2, ZBTB41, FGFR1, OASL, SREK1IP1, NR3C1, HOXC5, MAP4K3, FUOM, HOXD12, DPP8, ATP13A2, FNTA, MKKS, KREMEN2, ANAPC11, KRABD5, ATP23, PC, EPN1,
PTPRG, RMDN3, CSPP1, BORCS7, TJP2, ANKRD9, PIK3C2A, SH2D3A, EML6, HADHA, SUMO2, TTC32, GEMIN5, SLIRP-OT1, ZW10, TTC19, NF1, TMEM106A, KDM1A, MRPL44, RPL36A, MATR3, DHRS3, CCDC92, POLR3H,
PPP6C, SPR, UBE3D, TRMT5, RTL8A, SERPINF1, LACTB, CNOT3, ZNF324B, CFL1, NAA16, BBS10, AFMID, CFAP54, MLLT3, SEC24A, CASKIN2, CFAP298, XPO7, CGN, RBMS2, EPG5, FBXO45, ACBD4, PRELID3A,
ASF1B, ZNF222, TMEM121, STUB1, RETSAT, GPHRA, COMMD2, FRG1, ARHGAP12, SH3PXD2B, EIF4E, TOGARAM1, ZNF480, IQCH, DISC1, ELOC, JUNB, ZNF414, LYRM7, THUMPD2, TBC1D9B, UBXN2B, PLCXD1, ABHD2, ELL2,
MMRN2, GPR135, FAM3A, SHOC2, DHX34, CEP290, ZRANB2, ALG3, CEP19, IFI27L1, ICMT, FOXJ3, RPL36, KLHL38, VAPB, B3GNT3, EIF4ENIF1, TNFSF14, BLZF1, GRWD1, FAM161B, KIAA1328, WASF1, ZMYND10, SEPTIN10,
TESMIN, ADNP, ANKRD17, GLRA1, UNC93B1, RRAGC, HPS1, MLX, SLC35A5, GPRC5B, MNDA, ACTR3B, RELA, OSBP, THOC6, PDE7A, PRP4K, CREBBP, SLC6A6, VARS2, KCTD7, CDA, TWNK, ADCY10, GRK6,
DDX23, FOSL2, TMED5, ZNF165, LRPPRC, PRND, TMEM120B, IFIH1, NIPAL3, MAP3K13, MARS1, CALR3, SLC27A1, CBLL1, FOXO6, RARG, P2RY10, WNT2B, TRIM58, RPUSD4, KICS2, SETD2, WDR1, TAF1C, CENPH,
BIN1, NCOA7, TXNDC12, TRIO, DNAJC25, MEGF9, SEPTIN1, KLHDC4, STEAP1B, DAG1, RARB, DNAJC8, UBTD1, RAPGEF2, FOXK2, NME9, SLC49A4, ZNF605, ATG101, SETDB2, PPP1R7, CHMP7, MBD6, MTRFR, MRPL51,
INSIG1, SKAP2, SKIDA1, IDH3B, GPLD1, LTN1, UBR1, DPH6, CSTB, POLR2L, ZNF680, PLIN3, COX10, EFNA4, LIME1, HECA, TBC1D25, ZNF527, DAP3, KHK, C1orf105, LGR5, ABCC10, ENO3, CD320,
TVP23C, AGMAT, C1orf53, CYP4V2, NREP, TPI1, PARK7, TUBGCP5, CPD, PRNT, RBBP5, GSTZ1, TRMT6, ZC3H7B, LRIG1, RGS2, HASPIN, ZNF552, CD44, DALRD3, TEAD3, RAB5C, STT3B, GEMIN7, ZNF548,
COMT, LRRC47, CTF1, PUF60, TRIP4, MYO1C, C4orf46, ANKZF1, CTCFL, TNFSF9, YIF1A, CC2D1A, CACNG7, ZNF91, DDX47, ETV2, WDR11, TF, ZNF217, ZNF277, CPSF4L, NAGPA, TRAPPC12, NELFCD, MTF1,
TFR2, CAB39L, PURA, CSTF1, RHOD, PRRT1B, ELP5, CENPE, ZNF264, AFF3, RGS9, WDR53, FAM162A, MDP1, ECSIT, IMP4, DDX19B, DGCR8, SFT2D3, ZNF331, LRRFIP2, TUBAL3, RPS11, CCDC137, TSHZ1,
HGH1, CDK4, TFDP1, LAMTOR1, XPOT, XAB2, SMOX, HMGA2, ATP5ME, UNKL, LSM10, ZNF501, DPM1, ZNF227, MRPS18B, VCF1, SPATA1, REXO1, ARPC5L, C8orf44, MARCHF6, SERINC3, HIBCH, CCDC25, LRWD1,
VPS18, CHCHD7, QRICH1, SON, BIN3, APBB3, ZNF805, NDUFB7, UBE2T, TRAF6, CA5A, PURB, TAL1, HMGA1, RAI1, RSPH3, GLCCI1, TMA16, ARL3, SELENOW, PRIM1, VPS26B, COX19, HAX1, TRIM27,
PAIP1, YPEL5, GSN, XPNPEP3, TBC1D1, HELZ2, POP1, IP6K2, HSPA1B, CC2D1B, UQCRC1, GPR37L1, PIGP, RASSF4, UNC45A, ATP7B, METTL16, BAP18, PEX14, H2BC12, NCSTN, KRT18, QTGAL, BPHL, BAIAP2L2,
UGT2B10, TMEM51, ZNF555, SNX6, NMRK1, KIF18B, RAD51B, ACSM1, TRAFD1, ARL6IP1, SCAMP1, TRAPPC9, WIPF2, DDX55, WDR62, NSDHL, BMS1, IRAK4, KPNA1, PLCD3, OTUD5, COX7A2L, GPX1, FAM168B, FBXW7,
UBR4, ID2, APOBEC3C, SAP30BP, ZNF529, TSACC, PCM1, MIX23, CHST15, DPY19L4, AFG2B, KDELR2, ZNF687, SYNRG, RBSN, ZNF37A, PPP4R3A, NMUR1, RGP1, STARD4, PPM1F, THEMIS2, TMPRSS6, HERC5, CPSF1,
RNF103, AIDA, TM4SF5, ENTREP3, SOCS3, RALY, HECTD1, WDHD1, TCF12, CATSPERE, CLDN19, LZTFL1, MRPS31, TRAF2, DCUN1D3, RBM7, SLC40A1, MDN1, SNRNP48, PBX1, KDM3A, GYS1, HMX3, MPND, APOA1,
HK2, ATP5F1B, PSMG1, RRP1, NUDT4B, PPP1R3D, FASTKD4, GCSH, OBI1, CSRP1, ACAP3, RPL18A, RIOK3, SPAG5, FGFR3, FANCA, HSCB, ZNF599, ZSCAN29, FBXW9, NFKB1, CHMP1B, PPFIA3, WDR87, CCNC,
RAVER1, RBM19, HEPH, DDX31, PFN1, G3BP1, DNAJC25-GNG10, F12, LIG4, KLHL9, TMC6, GNAL, MPLKIP, ANP32B, UGT2B4, VTI1A, TAPBPL, NEDD4L, USP1, ZNF562, ABCB9, IRF4, VAV2, LPP, EEF2,
GPBP1L1, MOGAT3, ZFP69B, UBE2E3, P2RY11, ZC3H12D, ST3GAL2, DNAJB1, ASB7, ZNF780B, SPATA20, TBX1, PGAM1, TM2D3, TPCN1, CCDC83, DUSP18, MED30, BMPR1A, SNRPF, RAB2B, G6PC3, FRRS1, UBA6, EEF1E1,
RECQL5, PDGFB, MPZL3, ATG16L1, NUP62, DLL1, IPO7, SCFD2, RDH10, BDH1, F8, ACSS1, NIBAN3, DNAAF9, COCH, SETMAR, ZNF526, SRF, CEP57, NUDT3, ZNF354B, RNF139, SNRPE, ZNF300, FKBP14,
CITED4, VPS45, WDR36, ATP5MC1, GLRX5, FABP1, ATP6V0B, NRAS, RILPL1, ADRA1D, TRIM6, CENPBD1P, ABHD17A, ARL14EPL, AGBL3, SVBP, PDAP1, SEC22C, CDK12, SELPLG, PRXL2B, ENSA, SRGN, MX1, C2orf69,
RNPS1, METTL18, YRDC, DIXDC1, NFKBID, JCHAIN, KIF16B, NPM2, PHF20, TSR2, NDUFAF5, GRAMD1A, TARS1, PRDX6, SKIC3, ZNF134, VANGL1, ZNF148, TMEM37, CLDN14, TASOR2, FSD2, IGLV2-33, CBL, SH3BP5L,
CRIM1, POU6F1, SUCLA2, NTAN1, NUDT13, SMDT1, SLC25A19, C2, AAAS, RAE1, ERBB3, COMMD3-BMI1, NPPB, SLC22A9, TMEM150B, DUSP5, PPP4R1, HAUS2, REST, HSP90B1, CENPC, STOML2, OSBPL2, C2orf76, GLTPD2,
TANC1, IFT52, LNX1, SETX, INHA, ZNF709, FOXJ2, TLNRD1, THADA, IFT56, CDKN1A, ASIC1, CFAP36, NPLOC4, EIF3A, PPP5D1P, KIF2C, RSPH14, PYGL, CBX4, ZNF25, PHPT1, ZBED5, TSEN15, RPL22,
SH3BGR, LY75, ARFGAP2, UQCRB, NID1, RAB3D, MINK1, LRRC23, DDX3X, FILIP1L, RNF130, WNK1, CAPN11, TATDN2, QPRT, POLI, RTN4IP1, TRMT10A, ZKSCAN5, ZFR, SBNO2, METTL17, RABL2A, AQR, HMGN1,
STC2, MUL1, IMPDH2, RABL2B, PRTG, CCND3, PHF12, SEZ6L2, BCLAF1, SMYD3, TRIM25, LGI4, TMEM59, UFL1, SRC, SNX33, AIFM1, C9, ISY1, ARMC6, MANEA, TRIM71, C1RL, MLLT1, ZNF829,
MAMDC4, LCLAT1, KIN, IFTAP, TRIM11, ADORA2A, SNX5, TRMT11, QSOX1, HOOK3, SLC39A4, MDH1, PRPF31, LRP2BP, APRT, ACP6, ZNF12, N4BP1, SLC38A2, APOL1, NSUN3, CXorf38, PNN, GTPBP1, NUBP1,
SH3D19, ADAMTS3, PEX10, GLRX, MXI1, MAP2K1, CA1, SLC35B3, BHLHA15, XRCC2, PRUNE1, SHF, H2AZ1, NHLRC3, ASPSCR1, ANKRD11, SLC35D1, SEC61B, OSBPL8, SKIC8, ATG4A, PIAS1, USP35, VCL, COG7,
GK, ACHE, SLC25A51, MTURN, MRPL38, CHRAC1, ATG13, ELAPOR1, UBE3B, IQCN, RBM25, MED14, CHD8, PINX1, CBX2, USB1, VPS13D, TRIP10, CEP152, NEU4, BAG1, EXTL2, ATXN7L1, SARAF, STING1,
ATG2A, FAM78B, SLC9A6, PTGR1, PLA2G15, CDC27, PPIG, SEMA4A, B3GLCT, GYPA, LIPT1, POGLUT2, SERPINC1, TMEM115, RMI1, ZNF790, NTMT1, TPRA1, SFTA2, TRAPPC8, KIAA2013, AP5M1, MPC2, PFDN2, CCDC50,
FTSJ3, TPR, GNS, TIMM9, NOL10, SLC25A38, ZKSCAN8, TMEM92, CD8A, NFATC2, IER5L, ITSN1, MYOM1, ARPP19, FOXN2, DHFR2, NEURL2, CIRSR, IFFO2, GCHFR, ALKBH3, SMARCC2, TADA3, KAT2A, NANOS3,
LRRC45, PANK2, RNF149, GPR35, STK40, BACE1, DUSP16, DNMT3B, TTI2, SYAP1, SLC14A1, TNNI2, APOA5, EXOG, DPY19L1, HOXB3, LNPK, PBRM1, SMARCA1, MTG2, ZBTB18, RNF167, SEC62, RBL1, APOF,
HEXIM2, ADGRD1, SYNGAP1, DDX50, DNAJB14, CHAMP1, ARNT, SDR39U1, IFIT1, DNAJB11, ZNF746, VMA12, SLC60A2, ZSCAN9, AKIRIN2, SPICE1, EIF3B, MVB12A, RPL5, MRTO4, TUBA4A, ANK1, S100Z, FAM91A1, ZNF781,
POLR3B, KBTBD7, DOP1A, RPS18, GOLIM4, ARL6IP4, NTRK1, KPNA4, ZMPSTE24, SLC39A1, TNPO2, ATG7, SLC31A1, HNRNPH3, ENPP1, TBC1D10A, LRP1, SUN2, WDR13, AZI2, PI4K2A, PTPDC1, TXNL1, BCO2, FAM110A,
WAC, SGPL1, TRMT10C, GOLPH3, PROCA1, COX14, RPP40, MSL1, CS, BCL10, IL21R, BARD1, ACACB, ZNF655, SLC27A5, JMJD7, FOXL2NB, SNAI3, ZNF207, MIGA2, VKORC1, MAP2K7, GRAMD4, RPLP2, FAM193A,
PRMT1, ANKS1A, CBX6, PEX5, TMCC3, GNAI2, ACSL4, CDHR3, PIGZ, TSPYL2, POLR3K, KPNB1, RNF5, ZNF521, NGRN, CENATAC, DPY19L3, EPHX2, ARL8B, ZNF35, ANXA9, ZDHHC18, COL20A1, CASP7, PEDS1,
ZRSR2, ATP11B, ZNF266, ACO1, NT5DC2, EFNA5, ACY1, SPA17, HIP1, CPNE7, RNASEK, MCMBP, E2F4, PELP1, SAPCD2, SLC35A4, CAPN2, LARP1, PJA2, RRM1, EEA1, PGAM5, RRBP1, PUS1, BIRC7,
EGR1, APPL2, COL4A2, EFHB, VPS26A, SLCO1B3, RIPK1, EPHB4, RNF128, KAT5, TRAPPC11, IRAG2, KLHDC1, TTLL11, FCRLB, NUSAP1, SPSB3, TENT4A, TMEM102, RPS4X, SRP14, HSD17B6, BCL2L2, ISCU, GSR,
RAD51, SSH1, SNX11, COPS6, LIN54, ZNF700, PSMD10, CNBP, CKLF-CMTM1, DRAP1, CRY1, STX5, RBM8A, NEK5, DENND4A, CATSPERG, CCS, CEBPA, POC5, SRR, EIF4A3, KRT7, C1orf50, KLC2, AMN1,
CFAP276, PTPN1, SERPINA6, EEFSEC, MYO1F, COQ10A, UGDH, CBLB, KIAA0586, SGK3, ZNF268, GPR108, PPP2R5C, XYLB, STKLD1, ATXN7L2, ZNF587B, TOP2A, MYBPHL, HDGFL2, MAP3K6, INPP5B, PPAN, NOXA1, TNIK,
SLC25A46, GABPB2, NAXD, TEFM, SLC25A53, POLG2, NUP50, CDCA8, CTXN1, MAD1L1, TMEM233, EMC8, SYDE2, MEA1, CCDC90B, PACC1, RASAL2, EXOC8, RERE, CHST2, USP27X, TWF2, GALK1, CEMP1, FAM20A,
ENOSF1, ISM2, KRTAP5-7, SLC16A5, MRPL41, COPG1, ORAI3, MCCC1, ZBTB35, PRKCZ, P4HTM, ZNF582, ISCA2, HMGB2, CFDP1, EIF4B, ANKRD13C, TM2D2, MYRF, ORMDL1, RPP14, CAPN10, DYRK2, CLEC17A, PLCG2,
GPATCH3, GABARAPL2, ABCA3, ARRDC3, MRPL55, IKZF3, NKD1, TSKU, EEF1D, CDKN3, ADARB1, MBNL3, GSTP1, FCF1, NCAPD2, NCOA3, SLC25A32, TCEANC2, ELL, BLOC1S5-TXNDC5, EZR, C12orf42, SLC2A13, TBL2, GRPEL1,
DMAC2L, METTL4, GPBP1, RBKS, TM9SF4, IFRD2, OGFOD3, NXF1, MTFP1, COX7B, TCP1, DUSP8, LIN7C, LDLRAD4, CRELD2, DTL, INHBE, AHSA1, CUL7, POU2F1, UNK, USP7, HOXA13, STXBP5, AKAP10,
UBA1, DNAJC18, RAB33B, TRIM63, GPR146, PMS2, GPR39, SPTBN4, PSMA5, SPTLC2, ARHGAP19, POGLUT1, ANKRD39, NUP155, HPF1, CHEK2, PLA2G2A, PSMB9, ZNF425, ZSCAN20, GALR2, SEC23B, CETN2, SLC39A6, UBALD2,
HTATSF1, TBC1D8B, MACF1, NSFL1C, WDR81, PFKFB2, SCYGR3, ATAD1, ATF2, STAT3, ATPAF2, NR2C1, C1QL4, PUSL1, KDM7A, MTFR2, DENND4B, GORASP1, CCDC159, HEY2, NR2C2, NOL3, KLF10, CLPX, LOC112694756,
UBXN11, NIP7, SRSF9, RNF31, NENF, SH2D2A, BRSK2, PTGES3L, HSPA8, CCDC171, USP22, ELOA, FANCD2, ANKUB1, RNF185, CEBPE, MRPL1, CHPT1, C19orf44, ELMOD2, YWHAZ, CISD1, PEX1, DLG4, SYNJ1,
BRIP1, DNAJC27, SEMA7A, RPL13A, RPL9, AVPI1, ZNF566, USP21, HEY1, ALKBH2, EXOSC3, TMEM141, KIAA1217, NPAT, STRAP, ZNF713, MTHFS, KAT6B, SELENOH, GLIPR1L1, GMFB, GCFC2, ABLIM2, CAPNS1, CERT1,
TIMMDC1, ANKRD23, FKBP15, USP39, TSPAN31, CCT7, SMIM20, CHD1, CANX, ZNF507, VASP, COXFA4, HACD1, SLC25A40, IRF2BPL, BBS1, MRPL50, VTI1B, EPAS1, PRMT6, MYO7A, LPCAT3, DECR2, RNF181, NOP2,
PSKH1, PGLS, TSPAN10, TBC1D19, LAS1L, NAA15, COA8, NDUFB5, CCL22, PYROXD1, LSM5, DEAF1, STK35, DZIP3, SFT2D2, GINS1, KIF15, FBXO28, NUDCD1, PDGFC, RANBP2, JADE1, ZNF688, RGS16, KMT2A,
ZBTB25, WEE1, CHAF1A, SUV39H2, OGDH, SLC33A2, FHOD1, FBXO15, LCA5, ANKMY1, SGPP1, SLC8A2, CEP170B, SLC30A9, RPS9, PDZK1IP1, ARV1, KHDC4, MRPS14, MIS12, CSNK2A1, KLB, OSBPL11, ZNF543, TIMM10,
JUND, RPA2, GFM1, PPP6R1, SLC12A7, HEATR5B, BANF1, NR4A2, MFNG, PWWP3A, PROB1, SSUH2, DNAJB12, RASIP1, EMC1, ELOVL1, KPNA2, FAM32A, ILK, NOSTRIN, TPMT, RACGAP1, ATP6V1G1, CD7, FBXO48,
GTF3C2, IRF6, RAPGEF3, PIGX, PPP1R8, COL9A3, OGFR, YPEL3, EIPR1, CHIC2, SMAD2, FBXO17, RAVER2, TAF12, AHSG, NBN, CD79B, ATP1B3, PDE4A, CHCHD10, CRY2, PRKCG, CASC3, ZNF138, SSR4,
RFFL, PARD6B, PGS1, DBI, HAUS5, TMEM25, AIG1, ETV1, LRRC57, PTCD2, EIF4EBP1, FAM227B, SNX2, UBXN2A, NDUFA10, HARS1, ABCC2, GLYR1, TTC33, AXIN2, CNTROB, POLRMT, MTERF3, EP300, GOLPH3L,
TRNT1, FAM53C, MARK2, ZNF549, CABLES1, SELENBP1, ASXL2, ZNF567, PIP4P1, SERP1, SCG3, GNA13, BCAR1, ZNF443, SURF6, MGAT4A, GCDH, MRPL57, SEC31A, FITM2, FSBP, HNRNPUL2, EGR4, ANKRD26, ACBD3,
H2AC6, CMC2, MRPS33, LYRM4, TMX4, RPS2, EZH1, POLDIP3, INTS1, UAP1, CD46, ISCA1, TRIM46, ORM2, TNRC6A, PTK2, CNOT7, ABCA1, ZBTB5, SPMIP4, TUT1, CCPG1, CHURC1, SEC24B, ZNF260,
ACSS2, RHOT1, PASK, TGIF2, TK2, STX18, MYC, C2orf15, TMEM11, LRSAM1, FAABTP, RBM4B, MTCH2, RNF19B, PTPN11, IWS1, MRPS16, THAP7, MYO19, RCC1, HM13, MRPL3, MPHOSPH8, TFB1M, ZNF202,
BROX, TRUB1, INTS2, SDE2, P4HA1, BCL6, PIGQ, MYB, KLHL20, ARL5B, DAAM1, RNF43, NFAT5, FNBP1L, HMGXB4, PAXBP1, RERG, SHLD2, CCT3, VPS13C, TMBIM4, ZSCAN2, ZFR2, TMPPE, CSE1L,
VPS4A, RAB3C, SLC35B1, SLC75A1, OTUB2, AP3S1, RAP2B, DSC2, HEATR1, ING1, LRATD2, AKNA, MAP1A, PELI3, MED25, BCL2, RPS19, LMTK2, CHST13, MAPRE1, BBLN, TNIP2, FAM161A, KRT77, LAMA5,
WDR45, DCK, VPS26C, NFS1, TIMM44, PMEL, TMEM126B, GINS3, SECTM1, AP2B1, TM6SF1, GPD1, UBR2, PQBP1, STRADB, CYP2E1, TRIM38, PDPK1, CPPED1, CMTR1, CX3CL1, EHBP1, PLXNB2, UBE2J1, ARID4A,
CDC20, CYB561, TAB2, C5orf47, ACLY, PDIA6, MOB3A, ZBTB1, AKR1A1, NUFIP2, SNX27, CALML4, MRPL33, GNA11, EPB42, SOCS1, TSGA10, TRIM15, EXOSC8, PFDN4, PARS2, TOMM20, VEZT, RAP1GAP, HUS1B,
WDR12, ICAM1, CCDC107, UBN2, RIDA, ADAP2, TRAPPC2, SPAG1, TMEM9B, EXTL3, CCDC88A, RAB6A, LBX2, ATP6V0A1, DDIT4, PCGF2, RCC1L, PTAFR, SAMSN1, EIF2S2, HSPA6, APOA2, SLC36A4, NBAS, TMEM91,
PRDM4, CD70, SRCAP, MTX2, HSPA9, BMP2K, COMMD5, NDUFV3, ZNF460, NDUFA6, SEPHS2, ZFAND2A, AIRIM, PPIB, C5orf15, NOC4L, SDHAF2, SRRM1, NSMCE4A, B4GALNT1, BLVRB, SCO2, EXT2, SLC14A2, HMCES,
SPIRE2, DPF1, CHML, MATCAP1, EOLA2, MTA2, KIAA1143, SPRED2, MED27, CAMKMT, ULK4, WDR45B, TNFAIP3, PKM, GNAS, IFT38, PARP1, PLSCR1, RPGRIP1L, ETFBKMT, ANKRA2, ANK2, TPRN, PSMD7, API5,
SOD1, FBH1, RHBDD1, NEMP2, DHCR24, DOK4, CDK5, FKBP1B, NECAP1, PPP1R18, SH3TC1, ADGRB3, COL1A1, WDR73, RDH11, MED9, CSTF2T, FAM234A, ALDH3A2, GBA1, CIMAP1C, RPL35A, RBM3, CDKAL1, DUS1L,
SELENOK, PRORP, MED24, CENPT, KDM1B, BATF, GON7, ARPC2, VPS9D1, APC2, IREB2, DDX42, SURF4, RHBDL1, MORF4L1, SYS1, SUPT3H, ERCC2, UPP2, SMTN, TRAF7, GLT8D2, AKTIP, COQ8A, CARMIL2,
LRRC41, IGLV9-49, AKAP8, PPWD1, EMC9, FASN, ERG28, EP400P1, IBTK, IFT172, GATAD2A, IDH3G, CFAP418, PEX13, EHHADH, ZBP1, FNBP4, LEO1, RPL32, GID8, PSMD3, PYGB, AIMP1, ZNF561, AGPAT5,
ARHGAP32, NDST1, DBNL, CLIC1, C1orf56, CPHXL, ENC1, NEK3, RNF6, CCDC6, ZKSCAN1, MAB21L4, TLDC2, KDM5B, DNAAF19, RNF144B, USP25, SLC27A2, SIRAL2, MTUS1, DCUN1D5, SLC43A1, MERTK, CLN5, HAUS6,
PAK2, PRKCH, ZSCAN30, MRPL34, RABL6, CNOT6L, FRAT1, SNRNP40, MAP3K9, AGAP3, DMBX1, PPP4R3B, CIAO3, MEAF6, TNPO3, DENND11, IDE, CCNYL1, CD79A, VEZF1, ZNF821, DERPC, SERTAD2, ETFRF1, SRGAP3,
S100A1, ARPC1A, CDV3, RBBP7, SPPL2A, PAF1, FXYD5, TEX22, CD99, FBXO10, ARHGAP45, SLX4, MGRN1, ABCC1, SH3GLB1, SDHA, TICAM2, SALL1, ZNF136, MAN2C1, NAT9, CKAP2L, NSD2, TGOLN2, CRIPT,
EME2, CCDC87, UNC93A, ERAL1, COX8A, SLC31A2, FOXJ1, RANGAP1, HERC3, FRA10AC1, RUNX3, ABCB10, ZDHHC4, OSMR, SPC25, BOLA1, CFAP107, ALG14, RUSF1, MTIF2, PSRC1, CEP78, SCGB2B2, KCTD6, DNAI1,
TARS2, MYCN, ARMC8, AMACR, ANAPC13, PSMC3, CHD6, ZNF221, OSER1, H2BC15, MAPK6, TEPSIN, WNK4, POLR2I, RARRES2, YLPM1, TOMM34, H1-4, FTCD, CRYBG3, STK32B, GNPAT, ANXA2, ABAT, S100PBP,
PIGH, PPP2R3C, RSPRY1, BLTP3A, SMG8, DARS2, RHEB, SCAND3, MAP2K5, PTCH1, UBN1, PDIK1L, PINLYP, POMP, OSR2, CDKN1B, CD69, PCBP4, ASGR2, AGTRAP, PPP6R3, EMSY, TUSC2, ATXN7L3, COA6,
ATF4, MRPL27, EIF2D, FAM133B, ZDHHC6, CSNK1G1, TRIM26, RNF111, S1PR4, PTK6, DZANK1, LRRC71, ZBTB7B, TIMM50, ZNF487, PPM1G, GPR107, PACRGL, SPCS2, WWC1, DSCAML1, TTC23, MRPL11, PCNP, CCNB1,
RCOR2, DPH3, EEF2K, MAPK7, SHLD1, UBE4A, JMJD4, TVP23A, ANLN, SNAP23, MTF2, ZNF219, GATM, SNRPB, MANBA, TNS2, GABARAPL1, VPS25, TAF2, PPP1R3E, INTS5, SLC38A6, TRPV3, EXPH5, STAMBP,
NAT8, IMPA1, HP1BP3, MSH3, NDUFC2-KCTD14, SP140L, COQ2, UGGT1, PPP1R3C, VPS35, IL16, EIF3K, STAG2, SPRY2, PURG, B3GAT3, SERPINE1, CSNK1G2, GULP1, XRN1, FKBP10, GPRC5C, SMARCAD1, GNG5, CFAP65,
GDE1, ZNF620, SOCS5, CYTH1, GDAP2, CNOT2, PLEKHH3, CADM2, PDCD5, TRIM32, ZFHX2, ZC3H10, EDN2, ZNF250, SAP30, TTC21A, ZNF652, AFG1L, WDR47, SLC20A2, ADAM8, AZIN1, SEC14L5, CHFR, LAMP2,
TLR6, SMIM5, UBE2A, EMD, HNRNPA2B1, RNF122, TBPL1, SNRNP200, NOM1, KDM3B, NDUFB1, ATF7IP, TCF19, TLE4, PLA2G6, RSPO2, AXL, SERPINA10, MED21, BTG2, ARL6IP6, RANBP6, ZNF143, CD36, CGREF1,
CABLES2, ZNF583, EML2, OR2AT4, NAB2, EIF2AK1, C15orf40, CCT6B, CCDC9, CYCS, CDCA4, EFHC2, NXPH3, SLC39A7, LSM8, MX2, KIF3C, LARS2, ZNF568, MUS81, SDF2, CTNNB1, ZDHHC8, DUSP10, RBM48,
CHID1, RFT1, TYSND1, ASCC2, ATAT1, RGL1, DKKL1, APOC1, COPS7B, MAN2B1, IL5RA, GBP4, PPP1R12C, CIAO2A, ACTN3, ELAVL3, GMEB2, MMACHC, RNF126, MACIR, ADCYAP1, WDR33, SMIM7, BET1L, KRABD3,
HAPSTR1, SACK1H, ZNF329, PIGY, CDCA3, GOLM2, PSMA7, ZBTB46, NIN, RWDD3, BMAL1, AAK1, TRAPPC2B, CTU2, ADIPOR1, HOOK2, UGGT2, LRRIQ3, DLC1, IL5, DNAJB9, COMMD10, ALKAL2, GIN1, RNF11,
CAGE1, CENPS-CORT, SMIM30, ZNF444, HPN, SGSM2, USF2, INPP5E, SFPQ, CD2AP, DENND3, HLA-DMB, BTBD7, ATP6V1E1, PTPRU, PDZD8, DQX1, RHNO1, PDCD1, TOB1, ARHGDIB, PFKFB3, PER3, CEP295, MASP1,
HARBI1, AAR2, SNU13, APOM, RSRC2, P4HB, DIAPH3, CPSF7, SCRT1, POGK, GUK1, ABCG5, HIF1A, SLC68A1, ZDHHC12, SMIM35, MAP2, AMT, TNF, AQP10, MTERF4, PLA2G2E, NFIA, SFXN2, PIK3C2B,
NLGN2, CNTD1, PHC3, ZNF14, ZC4H2, ANKRD54, MESD, CNOT10, PSMA2, ABR, TGFA, CASP9, ZSWIM8, XPA, RNF220, POLR2B, ABHD18, TMEM120A, SLC17A9, MYH9, FGFR1OP2, RPS29, SNW1, ANAPC4, QTMAN,
CASP8, ZNF574, KRTCAP2, INTS7, SBNO1, SENP3, YME1L1, PYCR3, ZNF496, ESS2, MC3R, UBTF, EPB41, B4GALT7, GTPBP10, EIF1, KRTCAP3, CLHC1, DLX6, PEG3, GLUD1, ACP2, ZNF235, RAF1, PHACTR2,
NOLC1, HROB, RPH3AL, SOCS4, TRAIP, ZBTB32, ZNF142, SH2B3, YWHAG, METTL13, MIGA1, ACSF3, AKR7A2, RAB3GAP2, DEDD, BCL2L1, MEF2A, BIN2, SP110, KIF1B, NUDCD2, CACUL1, RRP1B, KCNK1, HSD11B1L,
GDAP1, WDR37, BLOC1S2, MATCAP2, CDON, FNDC5, MIEF2, CIAO2B, SLC20A1, AFF1, IRF9, MAP3K8, CREBRF, ZBED8, NICN1, SAAL1, CHKA, CSNK2B, RNF38, ZNF398, DACT3, TMEM208, HNF4G, PLEKHA6, TIGD3,
RPA1, DOLPP1, RTN3, IARS2, UBL3, DYNC1I2, WRNIP1, ANKS4B, PDCD11, MCM6, LRRC28, YJU2, ALYREF, GTSE1, RRP15, PRPF38A, LETM2, SEPTIN2, RALGAPB, KIF12, DRC10, NEMP1, ARSB, ZNF571, MTFR1,
TRIT1, MARS2, ZNF343, TBC1D16, FOXC1, ZNF230, RGS20, DMTF1, RHOC, SERPINB9, SUPT5H, UNC80, SYK, ANKRD50, HSPA14, MFAP3, TXLNA, TRIM34, ZNF385A, GAB3, SSRP1, UBE2Q2, SLC38A10, EEF1AKMT4-ECE2, BCL6B,
FAH, MECOM, ZC3H13, PHF21A, ATP6V1H, MYT1, TNFRSF8, BAG5, CXCL12, CACNB3, CENPF, STAG3, PSMD12, PPP1R3B, HDDC2, RABGGTB, TECPR2, RRM2, TEX38, LAPTM4B, NDST2, NAGA, TNNT1, SUCLG1, TTC13,
ANKLE2, COG8, DHRS1, LCK, RTN4, RBM12, ZNF446, MAP3K1, DPAGT1, SENP3-EIF4A1, PRRC2B, ZNF45, ZNF704, FBXO11, CENPW, NECAB3, DGCR6L, LLGL2, EGR3, ZNF140, HERC1, UFSP1, DDR1, C11orf71, STRIP2,
ZNF200, RAC3, ZBTB45, ZNF584, TRAF3, CHD1L, ATXN1, BCAT2, TGS1, SLC26A8, APOLD1, TNFRSF4, IQGAP2, VIPAS39, IMMP1L, KIF13B, MS4A3, COG2, HEXB, PLEKHG5, MYBBP1A, MACC1, HYAL2, ZNF528, TMEM145,
STT3A, RAB35, SDHAF1, MFAP1, MRPS21, TRAPPC5, RNF187, GTF2A1, COASY, TNRC6B, PIF1, IFNAR1, RB1, INKA2, RO60, ZNF823, METTL23, PON3, METAP1D, TNNC1, EXOC3L4, SYCP2L, POLD3, DHX33, HS1BP3,
RPS24, DAND5, ZMAT5, CAPN7, CKAP5, YTHDF2, ZNF84, SPTSSA, MTERF2, EDEM1, KHNYN, MASP2, YIF1B, NDUFAF4, GAA, ERI1, MILR1, ZNF410, ARPC4-TTLL3, GABPA, GMPS, FOXP4, PPIA, ANGEL2, PTMA,
SGO2, ABLIM1, KANSL3, C21orf91, ADAM10, HSPB6, ZNF846, TCTN3, ZNF318, KSR1, SAXO2, RDH14, ZNF532, ROMO1, UTP18, HEATR5A, RBM27, ATP5F1D, USP4, SPTA1, CNNM4, TSPAN1, ATP2A2, BRD7, SLC17A5,
GALNT11, NEDD1, TYMS, R3HDM1, FSTL4, NKAIN4, RNFT2, S100P, CLPTM1L, CCDC18, NDC80, NOL7, PGRMC2, HBD, CORO7-PAM16, DBF4, EID2B, MRPS12, PIK3CB, C21orf58, TREX2, EPOR, VWA8, PXDC1, RBBP8,
DIP2A, HIVEP1, STXBP2, NSA2, DPCD, ADM, KXD1, SLC4A8, CCNT1, TMEM147, TMEM187, SUFU, ZNF852, FGL1, BDH2, CORO2A, SYVN1, PLSCR4, FAN1, MTTP, STPG3, ARHGEF16, PXT1, SACM1L, CORO7,
MRPL58, SLC26A5, FDFT1, RAPH1, MAP3K3, RINL, TJP3, ANKRD24, TRIM59, GLYCTK, NCAPH, ZBTB48, QDPR, ARAP3, KLHL6, SNX30, ORMDL3, LRP12, IDH1, MKRN1, RPS10, ENTR1, ZNF580, NEK4, HPX,
TXNDC5, HYCC2, MRPL20, TRPM4, MORN5, HNRNPDL, CAAP1, ELP4, SCFD1, ZNF285, PSMA3, OCIAD2, SLC25A17, PTPN7, PLEKHG4, GGACT, GMPR2, COMTD1, EEF1G, PPP1R3G, OCEL1, CD274, RAB4B, WRAP53, EDC4,
SLC9D1, PAAT, MRPL24, KLHDC8B, RNF123, CCDC28A, ITM2C, MFSD1, CCDC28B, TIA1, FAM76A, PA2G4, TAP1, CAB39, MOGS, FOXRED2, NCOA5, VDAC3, ADAMTSL5, GCAT, EXOSC10, UBP1, LTBP3, HCN2, SPOPL,
FBXO44, CCN1, ERLEC1, ZNF319, RAD51AP2, B3GALNT2, C16orf95, ZNF540, PPARGC1A, CDKN2AIP, RUSC2, PLAAT4, TTBK1, MTOR, TBC1D13, LTO1, SLC19A1, KHSRP, U2SURP, TCIM, C10orf143, RPL27, BNIP1, C16orf86, ABCF1,
H2BC21, KCNAB3, CCDC170, EGFL7, POLR1A, MTAP, SSBP1, ZPBP2, ZNF226, SETDB1, STARD10, NR1D2, THUMPD3, RNF7, TRUB2, S100A2, SDF4, DBP, RPLP0, FMNL3, MCRS1, NOL11, ETFB, PPP1R10, FNDC8,
DERL2, HLF, ABHD16A, UBA7, COL16A1, CYB5D1, ZNF33B, ARL2-SNX15, FAM53B, ZNF780A, TBC1D10B, PPP6R2, PEX2, KIAA0930, EFL1, SLC9A1, C19orf53, SENP2, LSR, EPM2AIP1, SETD1B, LAMP3, DOK1, RBM22, ACOX3,
DRC11L, RCSD1, SMUG1, UTP14A, MMP11, CCDC169, ADAR, SRI, PCID2, OSCAR, CRLF3, LACTB2, CLCN3, SMPD2, DMWD, SART3, NAE1, GBE1, SNAP29, SLC30A1, ZNF92, STAP2, PABPC4, SOX12, CYTH4,
RHBDD3, CAPS2, SLC25A6, PDE3B, YPEL2, ACBD6, KYAT3, SELENOF, PCOLCE, GIPC1, TYW1B, C14orf93, C5orf22, POP7, EPRS1, DRAM1, PLEKHG1, ZFYVE1, UGT2B7, STAU1, RCL1, ZFYVE16, PPA2, PHB1, CEP250,
ZNF404, AP5B1, STARD3NL, RPRD1B, TLN2, EPC1, EEIG1, ACOT2, USP6NL, SQSTM1, ZNF879, SKA1, RHBDF1, FBRS, UGP2, FBXL18, PTK2B, TRIM47, LYRM1, IFT70A, KAT14, SPATA33, SUGT1, LRRC59, RELB,
RHBG, LRRC4C, HIGD2B, RAPGEF1, COPA, NTPCR, APOBEC3D, SPNS1, SRSF11, CNGA4, CYB561D2, MIMS2, ERP29, CALM1, PLEKHB2, HTT, TRMT2A, DHX16, NHLRC4, APEX2, GSTA4, NBEAL2, RBM15, MBNL1, DAGLB,
CYLD, ZNF292, CD58, TRIM66, CPTP, ZNF324, VAMP1, CYB561A3, TIGD7, TMEM256-PLSCR3, GCLM, UQCC4, KDM2B, CCN2, LIN52, DUSP3, EEF1AKMT4, FSD1L, ZNF321P, TCP11L1, RPL14, CLSTN3, TOR2A, POLR2J, APTX,
FYB2, DDX10, TARDBP, KIF5B, SLC25A10, DDIT3, LSP1, ECT2, CANT1, CMTM4, PPP1CC, GLIS2, SMARCAL1, TM9SF1, YTHDC2, TFG, TAF5, PDLIM5, SMAD7, APIP, ZNF43, EXOC3L2, MMS19, EIF3M, H1-2,
TBC1D7, RTKN, TTI1, CD37, INTS15, OSTC, LRIG2, ARF1, HNRNPF, MMP19, PHKB, ALG1, POM121, NPIPB2, SNRPB2, PCYT2, GTF2H4, SLC25A47, MZT2B, SECISBP2, ZSCAN22, KDM4A, REEP6, MAPKAPK5, SAV1,
CEBPZ, ATIC, XPR1, FZD2, TXNRD2, SCNM1, FOXP1, EIF3L, MIER2, TRIM52, LUC7L2, MAN2A2, ARRDC2, VWA7, YWHAQ, RNF208, FBXW2, OIP5, ZNF211, DCDC2, FBXL2, PSMC1, MCM2, KLRG1, UPF2,
TBX10, ADGRG1, PBLD, KLHL7, SMIM10L1, STRIP1, HOXA6, KCTD13, SENP7, HDIP1, SLBP, PRSS27, CCDC191, CREB3L2, FERMT3, KCNB1, WIPI2, PDXP, SFR1, IFT70B, PPP2CA, NTAQ1, MED8, F11R, LCMT2,
PHF19, NKIRAS2, CASP6, DNAJC13, B4GALT1, SUOX, KCTD14, MKLN1, FAM43B, NDUFAF3, PEX12, DHRS13, RXRB, B4GAT1, ATXN3, KLHL24, CDC42, PSEN1, MAP2K2, INAFM2, CALB2, ANKRD34A, CD68, NUP58, TRA2A,
LRRC58, CD276, TYMP, ZNF510, ABHD3, NME3, FAM117B, LYNX1, SLC7A9, ERGIC3, ANGEL1, SH3RF1, STAT5A, ZNF341, NFKBIE, TMEM126A, SP2, EBI3, RILPL2, COX6B1, RAD17, CXADR, H2AC11, DNAH2, ANKRD45,
KCNH8, CCDC22, ACSL5, BTN3A2, MOB3C, CYB5R5, RCAN1, MED31, DNLZ, TTL, RBM38, WDR27, TUBG2, PPP3R1, CHMP4B, FBXL14, MED22, SLC16A1, ZNF764, UBL7, C2orf42, ASAP2, RNF141, SPECC1L, FAF1,
GABRE, ZNF564, TBC1D14, CGB2, ADPGK, ZFP91, SLX9, SIPA1L1, UFM1, CSKMT, RPL41, CNPY2, MMS22L, ZNF530, RAB36, FUT6, SUMF2, ENTPD7, AP1G2, UTP6, ADH5, BRI3, GRSF1, DEPDC5, UBB,
UBE2G1, SMPD1, P2RX1, ISX, ASCC1, ZBTB20, RPIA, SUPT4H1, ARL13B, LGALSL, GEN1, TSLIG3A, DDX5, AFF4, CEACAM5, LIN7B, EIF3F, CIC, AURKAIP1, TIPRL, ZNF34, CATSPER4, ZNF785, TLCD1, GSE1,
SRSF3, ATF6, ABHD14A-ACY1, UBR3, LCOR, CTDSP2, DSTYK, EEF1AKMT2, RIN1, KMT2B, PANK3, C1orf52, ECD, FAAP20, RPL8, CUEDC2, ZNF670, ZNF473, VAC14, ETV4, CYBRD1, TANGO6, PRKAB2, GAS2L3, WDPCP,
UNC5CL, BUB3, NAA50, EXOC4, ATP1B1, DIMT1, ARHGEF37, ZNF514, HAUS7, FANCL, BUB1B, STX1B, ZBTB11, FANCC, NDC1, DYNLT2, SPPL3, ENOPH1, ELF2, FXYD1, TTLL4, TLK1, C1QC, HDAC4, CDK19,
CENPS, WDR19, UBE2D3, PCSK9, MLEC, SRSF4, WASHC2A, RARS1, WDR4, APPL1, DPH2, HAT1, GMPR, ACOX1, BMF, USP9X, PSMG2, FAM3B, DEPDC1B, OXSR1, RNF166, ZFP91-CNTF, CLN3, RHOT2, KRTAP3-1,
FLT3LG, MGST3, EEIG2, KLF2, NUDT4, GSPT1, MRPS17, LOXHD1, SENP1, VPS41, GNAI3, HTD2, ANKRD16, CCP110, VMO1, SLTM, ITSN2, CARINH, NAGLU, SHC2, CRNKL1, TSC2, POFUT2, DDX52, ZNF337,
RNASEH2A, HACE1, ECI1, MED19, SCN4B, PLAA, EDF1, ABCD1, SKA3, RPL24, GGCX, CPAP, HMGN2, ICAM2, MRPS27, NT5C, GNAZ, LRRC40, TIGD6, ID3, AADAC, TRPC1, DEDD2, PARD3B, ZBBX,
SYCN, METTL5, ARHGEF9, GYPE, IL4I1, TMEM14B, FAHD2A, CCDC116, ENDOG, DICER1, IPMK, NRF1, IL40, S1PR1, WDR93, PHAF1, DNAJC11, COA1, EXOSC4, RAD54L, CFAP210, SEC63, CLASP2, ST13, ZNF81,
CA8, DNAJC2, IPO8, BCCIP, GNL3L, ARL15, UBE2M, HIVEP3, ALCAM, ABHD14B, EPB41L5, SEPSECS, PSMD4, GTPBP6, AKIRIN1, REXO4, ATG5, MPI, PMM1, SLC29A3, HDGF, HAL, TTC12, SINHCAF, RPL19,
DSP, ZC2HC1C, ADD2, BUD31, TMEM258, TAF13, TMEM232, RNF34, RBX1, MTREX, C2orf81, PDIA4, AGPAT1, IRF1, TSNAX-DISC1, P2RY6, CBX1, MLXIP, RBM6, NUP133, SUPT6H, KLHL11, TMBIM1, SAMM50, RPL6,
PNMT, HTRA2, STK25, HELB, CKS2, RNMT, STIL, SKI, ING4, FAT1, RPS6, CDC73, ARHGAP5, DNAH14, TCEA3, TSPAN14, RSPH6A, CAPG, MAN1B1, CDC14B, PDCD7, ZNF692, CCND1, MNAT1, DDX51

Transcription factor: TBL1XR1 (TBL1X/Y related 1)
